Childhood Burkitt Lymphoma
Homo sapiens, DisGeNET, all sources

UMLS: C0278879
Class: Neoplastic Process

Score 0.1 to 0.3 (15):
BCL2, BCL6, CDKN2A, IGH, IL10, IRF4, MME, MYC, PIK3CA, PIK3CB, PIK3CD, PIK3CG, TP53, PDLIM7, AICDA

Score below 0.1, mostly text-mined (462):
MS4A1, CD40, IL4, RTEL1, KRT20, AKT1, TCF3, PWWP3A, MIR155, CD19, SMUG1, FCER2, ICAM1, SH2D1A, MCL1, CD58, MDM2, STAT3, TCL1A, BCR, CD40LG, CD44, EZH2, LGALS1, PAX5,
PIM1, PVT1, TGFB1, TCL1B, BCL2L11, IGK, MIR155HG, APCS, CASP3, CCND2, CCND3, CD38, CD79B, CDKN1B, DNMT3B, FGR, FOXO1, HLA-A, HSP90AA1, ID3, IFNA1, IFNA13, IL13, LMO2, MDM4,
NPR2, RBL2, SMARCA4, TNF, VEGFA, VIM, LONP1, BBC3, IGHV3-52, TLR9, MIR150, LOC102723407, LOC102724971, ABL1, FAS, RHOA, ATM, BCL2L2, BMI1, CD28, TNFRSF8, ENTPD1, CDK4, CR2, CSF2,
CSF3, NQO1, DNMT1, DOK1, ATN1, DUSP5, E2F4, EGF, EGFR, FCGR3A, FCGR3B, FH, FHIT, GBA1, HIF1A, HSPA5, IFNG, IGL, IL18, INSR, ITGAL, ITGB2, KIT, MGMT, NME1,
NOS1, NOS2, NPC1, PTPA, MAPK1, PTEN, SLC16A1, SOX11, SYK, TIMP1, TP73, YY1, ZAP70, KMT2D, KLRK1, IGHV3-75, IGKV3-20, CD274, VPREB3, LEF1, DCLRE1C, ARHGAP24, DNER, TNFRSF13C, CLEC4D,
BCRP2, MIR146A, MIR17, MIR21, MIR29A, MICA, KLRC4-KLRK1, BCL2L2-PABPN1, COMMD3-BMI1, ABL2, ADCYAP1R1, PLIN2, JAG1, ALOX5, APAF1, APEX1, BIRC3, XIAP, BIRC5, APP, BMAL1, ARR3, ATF4, RERE, ATP2A3,
B2M, BAX, BCL2A1, BCL5, BCL7A, BCL9, BCRP4, BDNF, PRDM1, BMP6, BRAF, ZFP36L2, BTK, C4A, C4B, CA2, SLC25A20, CAD, CALCA, CAPG, CASR, CAT, RUNX1, CD6, TNFSF8,
CD36, CD47, CD59, CD69, CD79A, CD81, ADGRE5, CDC25C, CDK2, CDK6, CDKN1A, CDKN2B, CENPC, CKS1B, CMA1, PLK3, KLF6, ATF2, CRYZ, MAPK14, CSE1L, CSF3R, CST3, CXADR, DAP,
DDIT3, DDT, DDX3X, DUSP2, DUT, ELN, ENO1, EP300, EPHB2, EPS8, ERN1, ESR2, ETS1, FANCB, FAU, FLI1, FN1, FRA8C, G6PD, GAPDH, GATA2, KAT2A, OPN1MW, GDNF, GH1,
GLB1, GLI1, GPER1, NR3C1, GSK3B, HK2, HMGA1, HNRNPK, HTC2, ID4, IDH2, IGLC1, IGLC2, IGLC3, IGLC4, IGLC5, IGLC6, IL1B, IL2, IL2RA, IL6, IL13RA2, ISG20, JAK1, JAK2,
JUNB, LAMC2, LCN2, LGALS4, LGALS9, LIG4, SMAD1, MAX, MCM2, CD46, MET, MHS4, MIF, MKI67, KMT2A, ABCC1, MSH3, MST1R, MYCN, NAB2, NAGLU, NCAM1, NUCLEOLIN, NFATC2, NFKB1,
NFKB2, NOTCH1, NOTCH2, PCBP1, PDK1, PIGA, PLCG2, PLK1, PMAIP1, PRKAR1A, PRKCA, PRKCB, MAPK3, MAPK11, MAPK10, MAP2K1, PSMA6, PSMB6, PSMB8, PTGS2, PTK7, PTPN6, PTPRC, PVR, RAF1,
RAG1, RANGAP1, RASA1, RGS1, RGS13, SAT1, SCN7A, CCL17, CCL20, SDC1, CXCL12, SELP, SKP2, SLC3A2, SMARCA1, SOAT1, SPG7, SRM, STAT6, TAP1, TAP2, TRD, TFAP4, TFE3, TFRC,
TGFA, TGFBR2, TPP2, TRAF3, TSC1, TSG101, TYK2, TYRO3, UROD, VAV1, VPREB1, ZNF7, CXCR4, CDR3, ARID1A, CAMK1, LMO4, PSMG1, DYNLL1, TNFSF10, RAB11A, TNFRSF6B, IL18RAP, IL18R1, NOL3,
SPAG9, SLC16A4, SLC16A3, SMC3, KLF4, COG1, HERPUD1, HDAC9, NUAK1, DLEC1, NR1I3, EBI3, DHRS9, TRIM13, DLEU1, DLC1, CIB1, CXCL13, GNA13, TNFSF13B, MASP2, PLK2, PPP1R13L, BRD8, C11orf58,
MLLT11, IL24, WDR5, RASSF1, KIFAP3, SIRT4, BRD4, SEC14L2, RBFOX2, PHGDH, AGO2, NAAA, MCAT, IGHV4-34, IGHV1-12, DLL1, TRDJ1, TRDD3, TRDC, MCTS1, SETD2, SENP1, ADGRE2, IL22, GMNN,
HDAC7, NBAS, NLK, QPCTL, PINX1, CDCA7L, PBK, HACE1, MIB1, FANCM, IL21, BACH2, CHAC1, RTL10, E2F8, NAA15, DUSP16, FCRL5, TCF7L1, CDCA7, MIXL1, BMS1P20, PRRT2, MRGPRF, PIK3AP1,
TMEM132D, CKS1BP7, SIRPA, SEC14L3, P2RY8, SERPINA9, ZC3H12D, ASPG, MIRLET7C, MIR127, MIR142, MIR143, MIR145, MIR15A, MIR197, MIR23A, MIR27B, MIR28, MIR30B, MIR34B, MIR17HG, PIM3, ZFAS1, BCRP3, CXADRP1,
OPN1MW2, CCR2, RNA28SN5, C4B_2, MIR1204, LINC01672, MIR4728, DEL13Q14, OPN1MW3, RNA28SN4, RNA28S5, H3P10
